Organism: Homo sapiens
Source: miEAA, NPInter mature

microRNAs (1):
hsa-miR-106a-3p

microRNA set: RP11-67M1.1
